Organism: Sus scrofa
Source: Gene Ontology annotations
Aspect: molecular function
Evidence codes: IBA biological aspect of ancestor; IEA electronic annotation

Genes annotated directly (4):
- ALPL: enables, IEA; IBA
- LOC100157453: enables, IEA; IBA
- LOC100521229: enables, IEA
- LOC100522404: enables, IEA

GO term: alkaline phosphatase activity
Catalysis of the reaction: a phosphate monoester + H2O = an alcohol + phosphate, with an alkaline pH optimum.
Identifier: GO:0004035
Parent terms: is a phosphatase activity
